# Notched T wave

Organism: Homo sapiens
Source: Human Phenotype Ontology gene annotations

A bifid T-wave with a notch duration between the 2 peaks at least 0.04 sec and an amplitude at least 0.05 mV.

Genes with this phenotype in their diseases (2):
- ALG10B (ALG10 alpha-1,2-glucosyltransferase B): long QT syndrome 2 (OMIM:613688, 3/3)
- KCNH2 (potassium voltage-gated channel subfamily H member 2): long QT syndrome 2 (OMIM:613688, 3/3)

Identifier: HP:0034303
Synonyms: Notched T-wave
Parent terms: is a Abnormal T-wave
